Term: isovaleric acidemia
Species: Homo sapiens
Database: DISEASES (Jensen lab), knowledge channel; confidence from 1 to 5
Description: An organic acidemia that disrupts or prevents normal metabolism of the branched-chain amino acid leucine.
Identifier: DOID:14753
Synonyms: isovaleric acid CoA dehydrogenase deficiency; isovaleric acidemia, type I; Isovaleric Acidemia, Type II; Isovaleric Acidemia, Type III; isovaleric aciduria; Isovaleryl CoA carboxylase deficiency
Parent terms: is a organic acidemia; is a amino acid metabolic disorder

Genes annotated directly (1):
- IVD (isovaleryl-CoA dehydrogenase): confidence 5, MedlinePlus
